# Myofibroblast Lung Human

Organism: Homo sapiens
Source: Enrichr library CellMarker 2024
Set type: marker genes of a cell type
Resource: http://bio-bigdata.hrbmu.edu.cn/CellMarker/

Genes (14):
LUM, COL14A1, RYR2, NEBL, CD68, MYLK, RGS5, ITGA8, MYO1D, COL1A1, PDGFRB, MYO10, COL3A1, PDGFRA
